Organism: Homo sapiens
Source: Harmonizome dataset DisGeNET Gene-Disease Associations
Set type: disease
Association: gene-disease associations curated from genetic association studies
Measurement: genetic association by data aggregation from genome-wide association and other genetic association studies

Genes (33):
A1CF, ASIP, ASPA, ASPM, ATG5, B3GALNT2, C3, CEP290, CSF2, CSPP1, DLL3, FKRP, FKTN, GMPPB, HES7, KIAA0586, LAMC2, LARGE1, LFNG, MESP2, MNX1, NOTCH3, PAX3, POMGNT1, POMT1,
POMT2, RIPPLY2, ROPN1L, SC5D, TMEM216, VANGL1, WNT7A, ZSWIM6

Set: Congenital Meningocele
Link: https://www.disgenet.org/browser/0/1/0/C1261470
